Set: GMNN
Species: Homo sapiens
Database: Harmonizome dataset Pathway Commons Protein-Protein Interactions
Description: geminin, DNA replication inhibitor. This gene encodes a protein that plays a critical role in cell cycle regulation. The encoded protein inhibits DNA replication by binding to DNA replication factor Cdt1, preventing the incorporation of minichromosome maintenance proteins into the pre-replication complex. The encoded protein is expressed during the S and G2 phases of the cell cycle and is degraded by the anaphase-promoting complex during the metaphase-anaphase transition. Increased expression of this gene may play a role in several malignancies including colon, rectal and breast cancer. Alternatively spliced transcript variants have been observed for this gene, and two pseudogenes of this gene are located on the short arm of chromosome 16. [provided by RefSeq, Oct 2011] (NCBI Entrez Gene Database, 51053)
Link: http://www.ncbi.nlm.nih.gov/gene/51053
Set type: interacting protein
Association: protein-protein associations from low-throughput or high-throughput protein-protein interaction data
Measurement: association by data aggregation

Genes (75):
ANAPC2, ARNT, AURKA, CASP3, CCNA2, CCNB1, CCNB2, CCND1, CCNE1, CCNE2, CCNJ, CDC20, CDC23, CDC27, CDH1, CDK2, CDK3, CDK7, CDKN1A, CDKN1B, CDKN1C, CDKN2A, CDT1, CKS1B, CKS2,
CREBBP, CSNK2A1, EP300, FBXO5, FZR1, GOLGA2, HCFC1, HDAC1, HDAC11, HDAC3, HOXA10, HOXA11, HOXA7, HOXB7, HOXC8, HOXC9, HOXD10, HSP90AA1, HSP90AB1, IMPDH1, KANSL1, KANSL2, KANSL3, KAT7, KAT8,
MAPK15, MCIDAS, MCM6, MCRS1, MNAT1, MSL1, MSL2, MSL3, NCF1, OGT, PHC1, PHF20, PHF20L1, RBL1, RBL2, REPIN1, SCMH1, SIX3, SKP2, SMARCA2, SMARCA4, SUMO2, TCOF1, UBC, WDR5
